Organism: Escherichia coli K-12
Source: Gene Ontology annotations
Aspect: molecular function
Evidence codes: EXP inferred from experiment; IBA biological aspect of ancestor; IDA direct assay; IEA electronic annotation

Genes annotated directly (1):
- selU: enables, IDA PMID:14594807; EXP PMID:24971911; EXP PMID:29862510; IEA; 1 more

GO term: tRNA 2-selenouridine synthase activity
Catalysis of the reaction: 5-methylaminomethyl-2-thiouridine + selenophosphate = 5-methylaminomethyl-2-selenouridine + phosphate (at the wobble position in tRNA).
Identifier: GO:0043828
Parent terms: is a selenotransferase activity; is a catalytic activity, acting on a tRNA
